Organism: Sus scrofa
Source: Gene Ontology annotations
Aspect: molecular function
Evidence codes: IBA biological aspect of ancestor; IEA electronic annotation

Genes annotated directly (2):
- DSEL (dermatan sulfate epimerase like): enables, IBA
- DSE (dermatan sulfate epimerase): enables, IBA; IEA

GO term: chondroitin-glucuronate 5-epimerase activity
Catalysis of the reaction: chondroitin D-glucuronate = dermatan L-iduronate.
Identifier: GO:0047757
Parent terms: is a racemase and epimerase activity, acting on carbohydrates and derivatives
